# UACC893

Organism: Homo sapiens
Source: Harmonizome dataset CCLE Cell Line Gene Expression Profiles
Set type: cell line
Association: gene-cell line associations by differential expression of gene across cell lines
Measurement: gene expression by microarray

High expression (596):
CASKIN2 CASC3 MRPL38 RHPN1-AS1 ACOX1 WBP2 WDR97 TMEM94 SMYD4 TSEN54 FBP1 CDK12 WDR93 RECQL5 CLUH PSMD3 RSPH3 AIF1L SS18L1 TAF4 APOOL WIPF2 ITFG1 GID8 ZNF710
METTL16 PPP4R3B GPT2 MSL1 LLGL2 SLC60A2 SGSM2 SAP30BP NEDD8 PSMA7 TSR1 DHTKD1 HSPA1L PAFAH1B1 ADIPOR1 SYT12 TMEM132A MPHOSPH6 PSMD5 GNAS CDC6 YTHDF1 E2F1 ZG16 ORMDL3
LACRT INHA DCD OSBPL2 LOC100506368 MED24 ERBB2 SERHL2 GAN UNC13D SYT7 PAK6 OBSL1 AP1G2 LY6E ADCY5 LRTOMT NOP9 ARFGAP1 STX16 GRB7 PSMB5 APEX2 LINC01547 RTN4RL1
DLG3 ATP13A5 PNMT ARRDC1 ADRA2C ADRM1 HIBCH RPS27A LSM14B CLSTN3 SMUG1 ARPIN MYLK3 TRIM47 PHKB PP14571 SEC16A MGAT4A TIGD2 WAC NME6 CLEC3A THEM6 P2RY6 STRN3
GRHPR LRP2 TBATA TINF2 NECAB3 GOLPH3 RRP7A MAP7 TSKU ENTPD2 RPS21 RNF208 MMP15 PTPRU TSR2 GSDMB CSTF1 IQCE MED1 CACFD1 MCCC2 FAM217B MCM9 HDAC11 GDPD3
WWOX CPS1 AGXT DTD2 GALNT6 RGL2 MTA3 TFAP2C NGDN GRHL1 PEX7 CACNA1D STARD3 GPD2 WNT6 DLX4 MRPL30 DNAJC30 TBC1D9 ZFP41 HEATR5B ADCK5 CRABP2 RAB22A PPP1R3D
DALRD3 NUDT2 TONSL NUBPL PAK6-AS1 USP8 NDUFAF6 ABCC11 MYO7A TMEM86A PSME4 TDRD1 CNNM4 IARS2 CDYL2 NGRN LOC100506497 SURF1 FUCA2 C2orf72 PEBP1 ALPI ZNF2 TRIL PTRH1
INHBB CYP4F8 MSMB ACER3 STARD10 HARBI1 TRIM62 DIDO1 PIGF C22orf46P PTH2R ACOT6 MFAP3L GLYATL2 GDPD5 SLC66A3 PPT1 ATP6V1G1 FHDC1 MROH6 LOC648987 PGBD2 RALGAPA1 SRP54 TUBBP5
LRPPRC B3GALT4 KDF1 DOP1B VPS35 TMEM135 INSYN1 SPRYD4 RNPEP GORASP2 MAGED1 TERB1 GPR156 TAB2 CPE SRGAP3-AS2 CBR4 RTF2 ARHGAP39 SNX33 SLC45A4 PLEKHF2 GRAMD2A GFUS PLIN1
DNAJC5 APOF THRSP THTPA PNLDC1 SLC33A2 PEX11A DAD1 ABCD1 NELFCD ANXA9 FIBCD1 BCO1 MED23 GDPD2 LRP10 PCMTD1 TP53I11 CIB3 CPNE2 FAM47B PLEKHB2 EAPP PGAP3 BPIFA4P
CD163L1 ZBTB46 PRORP MESP1 WDR24 EEIG1 GPAA1 ADCY6 DCAF11 MUCL1 GUK1 ARHGAP12 GABRD PHYH RET RPP38 SPTSSA ST3GAL1 COQ9 RAE1 IPO4 UQCRC1 TMEM63A LPIN2 WHRN
PTGES2 MIEN1 CFAP44 ZNF341 LANCL1 FHOD1 CHML ATP6V0A4 AIFM1 SUSD2 TMC7 RPA1 GRHL2 MSI2 PDZD2 IGHE IFT140 FBH1 SPIN3 SDR39U1 ZUP1 GALK1 OCRL LRFN2 ARFGEF3
PTK2 TEKT5 PRLR PRELID3B STX6 TYW2 SPIDR TRIM65 SHARPIN LINC02901 KCTD21 SMPD2 ATP13A4 APOD KCNH7 MTCL2 RHPN1 FSCN2 PNPT1 KIF5B PAX1 PHF8 NAPRT CPS1-IT1 GSDMD
TINCR PIP PPP2R5A GFOD2 BPIFA2 ATPSCKMT HARS2 SNX3 GLUD2 ZFYVE19 POLR2C TRPV6 PRSS27 DCAF13 NPIPB15 ACOT4 FAM177A1 RANBP9 AP1G1 BAZ1A SLC6A1 EPB41L3 DNAJB2 REPS1 KLHL25
EVPL PTPA NCKIPSD MRPS28 CREBZF TMX2 C2CD4A AKR1E2 KCNG3 EPB41L5 PFKFB1 MTMR12 PNKD SLC5A11 SMG6 DSCAM-AS1 BRMS1L LMTK3 CADPS2 ABCC12 UNK RNF148 STK3 ALOX15 RAB6A
DISP2 RAB18 SCYL3 ZGPAT NAT2 NUP205 FAM174B GFM2 SLC45A3 AKT1 RAD1 P2RY2 LGALS8-AS1 SLC35D4 EPAS1 SDHAF2 PDXDC1 PIGY YME1L1 PC CAMK1D CEP43 TLE2 SPDEF LIN28A
TDRD5 SLC22A23 KITLG KRT86 SCFD1 LGALS8 EDDM3B TRPM5 EFHD1 MRPL49 NR4A1 RHOV TPD52L1 TGIF1 SOX13 SLC5A6 PAX9 RMND5A SP6 PRPF40B DHRS4-AS1 OTOR TRAPPC9 PLBD1 GLUL
SNX14 URGCP TSPYL1 CRACR2B BRPF3 WDR26 AADAT KLRF1 VPS37C DUSP9 RNF31 HEMK2 CRISP3 KHNYN UNKL SLC52A2 LIN7A BCAP31 TMEM61 PTGES MAGIX MAP3K5 B3GNT7 DDB1 YTHDF3
CYB561A3 TENT4B KMO KDM1B CYC1 BUD23 CPNE3 ERMP1 TTC36 GTF3C3 CYP4B1 CYP4Z2P LOC153684 HAUS4 CAMSAP3 CATSPERB SNX16 FAM120C TGFBR1 CDH5 SLC38A3 LRRC1 AMBP CAMP HTATSF1P2
MRPS16 PDE8A CD82 OR6W1P RNF103 LOC100506358 SELE SCYL2 NDUFB4 WWP1 TRIM3 SLC9A5 KIFC2 TOMM6 CYP4Z1 ITPRIPL2 TMEM127 CNOT11 NUP155 ACTA1 ZNF7 FGFR4 CLU TRAF2 ACSL1
ENTPD1 VGLL1 ZNRF2 KLHL35 TMEM150A PLK3 LRRC75B HERPUD1 IPPK PRR19 NR1D1 STS MGP TULP4 HACD3 FBXL4 CCDC121 ZNF235 ZBTB42 CCL17 ABCG2 LAPTM4B ACOX2 HEBP2 TMEM267
CFAP45 FFAR2 CYB5R1 GOLGA1 GALK2 MB DUSP16 BKGD KRT24 CLEC7A PATL2 HEATR5A VTA1 MTG2 RHBG GNL3L PSME3IP1 RAB17 MTHFSD SLC31A1 BBOX1 SELENOP THRA CCDC87 EFS
PRDX5 PRMT5-AS1 PACSIN3 SLC29A1 PADI2 LAD1 CNGB1 GUSBP5 NDUFB9 UBQLN1 ADIPOR2 OSGIN2 NEXMIF CLIC3 NT5C2 SURF4 NOD1 AZIN1 RHOBTB2 GGCT CACNG4 OXA1L JAM2 CCDC47 ZNF467
TP53INP2 TEAD4 FAM168B EMC2 SOS1 MPP7 LOC100506851 KAZN BPIFB1 S1PR3 CFAP206 ME1 SYCP2 NANOS1 SNX21 MYLIP ARLN TSPAN13 ERP27 CLDN3 SLC29A3

Low expression (339):
ZNF639, PHF10, WDR3, STRIP1, TSPAN3, NCOA1, TECPR2, UBE2Q2, XPO6, SUGP2, SARS1, EEF2, LONRF1, RAB27A, RNF25, NR1D2, NUFIP2, NUDT6, C11orf58, SEPTIN11, ANKRD36BP2, HTRA4, SMARCC1, PRMT1, RPL13A,
NAB1, DEFA4, CSDE1, TAOK1, PRPSAP2, IFT57, ACTG1, CCNG1, GNAI3, HLA-F-AS1, PLPP1, EHBP1, RPS6KA3, KIAA1586, CTNNAL1, TIMM22, SPHK2, BAX, PPP6R2, ANP32E, CTBP1, FAM216A, MNDA, KPNB1, STK24,
RNF2, SPOP, TUT4, PIAS2, ATP11B, TAF15, PSMA5, SNHG29, ZSCAN30, AK3, TFDP2, DYRK4, FER, BCAS2, DNAAF10, DYNC1H1, CAMLG, HAUS1, CFL2, MBD1, SNHG6, PHF20, MOSPD2, PF4, BMP2K,
PM20D2, PMAIP1, PPP3CC, KDSR, RXYLT1, SIKE1, PSTK, MSANTD2, ZFAS1, HACL2, PIGL, CRYL1, CUL1, ATXN7L2, AP4B1, ATG12, PXK, LRRC40, FTL, EXOG, DMRT3, EIF3K, STX8, TMEM167B, SLC16A1,
NME7, JPT1, POGZ, PFKM, EPB41L4A-AS1, LCORL, UXT, ZFYVE26, HLA-A, ZNF23, GPATCH8, BBX, ZNHIT3, SLBP, TAPT1, STAT5B, MT1M, CXorf38, MOSMO, TMEM39B, CCDC66, PAM, DCP1B, FKTN, RPL15,
ZZZ3, ANKLE1, TLCD3A, S100A7A, CBL, RDH11, ELP2, DNAJC24, SH3KBP1, SH2B3, EPG5, POFUT4, SLC9A6, BNIP3L, ST6GALNAC4, ZNF439, RPL32P3, TRAK1, LOC339685, PCGF5, MAP4, RPL5, INPP5B, EIF2B2, PALS2,
PKD2, ANKRD28, PTPN9, FZD6, HACL1, CWC27, UBE2Z, TAFA2, ZNF513, SACS, IGF2BP3, GPX4, AGPS, TEX12, TMEM243, GSTP1, SF3A3, GSTO1, ADD3, RPL23, PABPC1L, SAP30, CH25H, ADCY3, BLTP2,
SLC25A20, RGS2, C21orf91, POLR1D, FSD1, UROD, GNB5, CZIB, WDR47, ADPRM, TACC3, TMEM175, IKZF4, CCNDBP1, NMT2, PBX3, HES7, DBH-AS1, DHX58, WDR54, SERBP1, PHYKPL, GTF2H1, SDF2, B3GLCT,
NUP88, TBXAS1, PIK3C3, HYCC1, RPS11, ACADL, SNORA61, NSD2, TUBA1A, AP1S2, NMI, TMEM231, IFI27L1, TTF2, DDX20, TMEM64, BMAL2, KRCC1, WASF1, DBIL5P2, MYOCD, KIDINS220, FMR1NB, CNMD, FAM161A,
TTBK2, TMEM50A, NR5A2, TPP2, STXBP3, DMGDH, PPFIBP1, INPP1, PRPF38B, MAEA, MYG1, SNX2, PQBP1, RLIG1, TBC1D19, PGS1, SRRM2, KLHL14, LSM14A, ATP5PB, FREM1, DPY19L1, LINC00482, DUSP22, PGBD1,
ADM5, FAM53C, VPS53, SVBP, NXPE3, AKT2, ELAC1, ZC3HC1, DPYSL2, PRKG1, BBS9, HLA-J, PBDC1, AMPD2, YWHAE, BCKDHA, EIF3L, ECHDC1, TRA2B, KCMF1, ZHX1, FEZF2, COMMD6, GKAP1, ZNF540,
RPL35A, LINC00309, HOXA5, MSANTD4, ESD, BBS12, SNORA74A, SGTB, PIP4P2, STYX, AGPAT4-IT1, MSRA, RACK1, UBE2E1, FKBP5, TRIM32, FBXL12, FAM13B, ATF1, USP4, GFOD1, CLDN16, ERCC1, LINC00158, ZBED5,
NLRC5, LOC100130964, RBM22, FAIM, NR2C2, CCDC82, HDHD2, FKBP1B, HMGB1, NFU1, DCTD, EXOC1, IZUMO4, SCARNA2, GATD1, NEK3, SUGP1, LOC100130503, GREB1, LOC100506082, TNRC6A, RBM43, GAGE1, FAR1, C18ORF21,
CCDC43, RAB3IP, KHDRBS1, HAGHL, SNHG12, ZNF596, RPP30, COA7, PRPF38A, BCOR, DGLUCY, DET1, IGF2BP2, KHDC1
